# beta-galactosidase activity

Organism: Aspergillus nidulans FGSC A4
Source: Gene Ontology annotations
Aspect: molecular function
Evidence codes: IBA biological aspect of ancestor; IDA direct assay; IEA electronic annotation

Catalysis of the hydrolysis of terminal, non-reducing beta-D-galactose residues in beta-D-galactosides.

Genes annotated directly (5):
- ANIA_00194 (protein lacC): enables, IBA
- ANIA_02463 (protein lacF): enables, IBA; IEA
- ANIA_03201 (protein lacD): enables, IBA; IEA
- lacA: enables, IDA PMID:24037406; IBA; IEA
- lacB: enables, IBA; IEA

Identifier: GO:0004565
Parent terms: is a galactosidase activity
